SH3RF1 (Homo sapiens): relations recorded in curated interaction databases

SH3RF1 interacts with ACAP1 (BioGRID) [PMID 32296183]; ADAM15 (IntAct/HPRD) [PMID 16374509]; AKT1 (IntAct/BioGRID) [PMID 17535800]; AKT2 (IntAct/BioGRID/HPRD) [PMID 14504284, 17535800, 32296183]; ARHGEF15 (BioGRID) [PMID 32296183]; ATN1 (BioGRID) [PMID 32296183]; ATXN7L2 (BioGRID) [PMID 32296183]; CAV1 (BioGRID) [PMID 34079125]; CBLB (BioGRID) [PMID 32296183]; CCDC6 (BioGRID) [PMID 32296183]; CDH1 (BioGRID) [PMID 25468996]; CUL3 (BioGRID) [PMID 35563538]; DLGAP4 (BioGRID) [PMID 32296183]; DMRTB1 (BioGRID) [PMID 32296183]; DNM2 (BioGRID) [PMID 32296183]; EAF1 (BioGRID) [PMID 32296183]; EGFR (IntAct/BioGRID) [PMID 35384245]; EVL (BioGRID) [PMID 32296183]; FAT1 (BioGRID) [PMID 28129444]; FGD1 (BioGRID) [PMID 32296183]; FGFR4 (IntAct/BioGRID) [PMID 35384245]; FHL2 (BioGRID) [PMID 32296183]; GGN (BioGRID) [PMID 32296183]; GRIN1 (BioGRID) [PMID 29057721]; HERPUD1 (BioGRID) [PMID 17420289].
SH3RF1 interacts with IGF1R (IntAct/BioGRID) [PMID 35384245]; KCNJ1 (BioGRID) [PMID 19710010]; LATS2 (DIP) [PMID 25438054]; LCP2 (BioGRID) [PMID 32296183]; LYN (BioGRID) [PMID 34079125]; MAP2K4 (HPRD) [PMID 14504284]; MAP2K7 (HPRD) [PMID 14504284]; MAP3K10 (HPRD) [PMID 14504284]; MAP3K11 (BioGRID/HPRD) [PMID 14504284]; MAP3K12 (HPRD) [PMID 14504284]; MAP3K9 (HPRD) [PMID 14504284]; MAP4K3 (IntAct/BioGRID) [PMID 20936779]; MAPK8 (HPRD) [PMID 14504284]; MAPK9 (HPRD) [PMID 14504284]; MTURN (BioGRID) [PMID 32296183]; MYC (IntAct) [PMID 21150319]; NAF1 (BioGRID) [PMID 32296183]; NCF1 (BioGRID) [PMID 32296183]; NFKBID (BioGRID) [PMID 32296183]; NHSL2 (BioGRID) [PMID 32296183]; NINL (IntAct/BioGRID) [PMID 26638075]; NR2C2 (BioGRID) [PMID 27026702]; NUP155 (BioGRID) [PMID 34079125]; NUTM2F (BioGRID) [PMID 32296183]; OGDH (DIP) [PMID 25438054].
SH3RF1 interacts with OGDHL (DIP) [PMID 25438054]; ONECUT3 (BioGRID) [PMID 32296183]; PAK2 (IntAct/HPRD) [PMID 16374509]; PDCD6IP (BioGRID) [PMID 19393081]; PRAM1 (BioGRID) [PMID 32296183]; PRB3 (BioGRID) [PMID 32296183]; PRNP (BioGRID) [PMID 36543142]; PRR20A (BioGRID) [PMID 32296183]; PRR20B (BioGRID) [PMID 32296183]; PRR20C (BioGRID) [PMID 32296183]; PRR20D (BioGRID) [PMID 32296183]; PRR20E (BioGRID) [PMID 32296183]; PSMD14 (BioGRID) [PMID 30745168]; PXN (BioGRID) [PMID 32296183, 34079125]; RAC1 (IntAct/BioGRID) [PMID 20696164, 20936779, 22128169, 31871319]; RACGAP1 (HPRD) [PMID 9482736]; RAD23A (BioGRID) [PMID 32296183]; RFFL (BioGRID) [PMID 30659120]; RHOV (BioGRID) [PMID 31871319]; RIN1 (BioGRID) [PMID 32296183]; RNF208 (BioGRID) [PMID 32296183]; RNF43 (BioGRID) [PMID 34702444]; RUNX1T1 (BioGRID) [PMID 32296183]; SEMA6A (IntAct/BioGRID/HPRD) [PMID 12421765]; SF3A2 (BioGRID) [PMID 32296183].
SH3RF1 interacts with SFN (IntAct/BioGRID) [PMID 36931259]; SH2D4A (BioGRID) [PMID 32296183]; SH3BP2 (BioGRID) [PMID 32296183]; SH3D19 (BioGRID) [PMID 32296183]; SH3RF2 (BioGRID) [PMID 22128169]; SH3RF3 (DIP) [PMID 25438054]; SIAH1 (BioGRID/HPRD) [PMID 16230351]; SIAH2 (IntAct/DIP/BioGRID) [PMID 21586138, 25438054]; SLC22A5 (BioGRID) [PMID 32296183]; SOCS7 (BioGRID) [PMID 32296183]; SORBS2 (BioGRID) [PMID 32296183]; SUFU (BioGRID) [PMID 32296183]; SYNPO2L (BioGRID) [PMID 32296183]; TANK (IntAct/BioGRID) [PMID 30561431]; TOP3B (BioGRID) [PMID 35748872]; TP53BP2 (BioGRID) [PMID 32296183]; TRIM25 (BioGRID) [PMID 29117863]; UBASH3A (BioGRID) [PMID 32296183]; UBC (IntAct) [PMID 20696164]; UBE2D1 (BioGRID) [PMID 19710010]; UBE2D3 (BioGRID) [PMID 17420289, 19393081]; UBE2K (BioGRID) [PMID 32296183]; UBE2N (BioGRID) [PMID 17420289, 19393081]; UBQLN2 (BioGRID) [PMID 33277362]; UNK (BioGRID) [PMID 29395067].
SH3RF1 interacts with VIRMA (BioGRID) [PMID 29507755]; VPS37C (BioGRID) [PMID 32296183]; WASL (BioGRID) [PMID 32296183]; WDR62 (BioGRID) [PMID 27026702]; WIPF1 (BioGRID) [PMID 32296183]; XIRP1 (BioGRID) [PMID 32296183]; YWHAB (IntAct/BioGRID) [PMID 24255178, 36931259]; YWHAE (IntAct/BioGRID) [PMID 36931259]; YWHAG (IntAct/BioGRID) [PMID 28514442, 33961781, 36931259]; YWHAH (IntAct/BioGRID) [PMID 36931259]; YWHAQ (IntAct/BioGRID) [PMID 36931259]; YWHAZ (IntAct/BioGRID) [PMID 36931259]; ZYX (BioGRID) [PMID 34079125].
SH3RF1 is in a complex with AKT2 (CORUM) [PMID 14504284]; MAP3K11 (CORUM) [PMID 14504284].